Organism: Homo sapiens
Source: Gene Ontology annotations
Aspect: molecular function
Evidence codes: EXP inferred from experiment; IDA direct assay; IEA electronic annotation; IMP mutant phenotype; ISS sequence or structural similarity

Genes annotated directly (8):
- STARD7: enables, IDA (has input phosphatidylcholine(1+); has output phosphatidylcholine(1+)) PMID:20042613; EXP PMID:28821867; IDA (part of intermembrane phospholipid transfer; occurs in mitochondrial outer membrane; has input phosphatidylcholine(1+); has output phosphatidylcholine(1+)) PMID:28821867; IDA PMID:29301859; 1 more
- PITPNB: enables, EXP PMID:11104777; IMP PMID:18636990; IMP PMID:20332109; IEA
- PITPNA: enables, IMP PMID:14962392; IDA PMID:15522822; IEA
- MTTP: enables, IDA PMID:16478722; IMP PMID:8876250; IEA
- PLTP: enables, IDA PMID:9132017; IEA
- TMEM63B (transmembrane protein 63B): enables, ISS; IEA
- ABCA3 (ATP binding cassette subfamily A member 3): enables, IMP PMID:28887056
- SCP2 (sterol carrier protein 2): enables, ISS

GO term: phosphatidylcholine transfer activity
Removes phosphatidylcholine from a membrane or a monolayer lipid particle, transports it through the aqueous phase while protected in a hydrophobic pocket, and brings it to an acceptor membrane or lipid particle.
Identifier: GO:0120019
Synonyms: phosphatidylcholine carrier activity
Parent terms: is a phospholipid transfer activity
